GO term: ammonium transmembrane transport
Species: Dictyostelium discoideum
Database: Gene Ontology annotations
Description: The process in which ammonium is transported across a membrane. Ammonium is the cation NH4+.
Identifier: GO:0072488
Synonyms: ammonium membrane transport
Parent terms: is a transmembrane transport; is a nitrogen compound transport
Aspect: biological process
Evidence codes: IBA biological aspect of ancestor; IEA electronic annotation; IMP mutant phenotype; ISS sequence or structural similarity

Genes annotated directly (5):
- amtA (ammonium transporter): involved in, IEA; IBA
- amtB (ammonium transporter): acts upstream of or within, IMP PMID:19108721; ISS PMID:14686953 | involved in, IEA; IBA
- amtC (ammonium transporter): acts upstream of or within, IMP PMID:19108721; ISS PMID:14686953 | involved in, IEA; IBA
- rhgA (Rh-like protein/ammonium transporter): acts upstream of or within, ISS | involved in, IEA; IBA
- rhgB (Rh-like protein/ammonium transporter): acts upstream of or within, ISS | involved in, IEA; IBA
